Organism: Homo sapiens
Source: Enrichr library Tabula Sapiens
Set type: marker genes of a cell type
Resource: https://tabula-sapiens-portal.ds.czbiohub.org/

Genes (100):
- ACTA1 (actin alpha 1, skeletal muscle)
- ACTN2 (actinin alpha 2)
- ANKRD1 (ankyrin repeat domain 1)
- ATP2A1 (ATPase sarcoplasmic/endoplasmic reticulum Ca2+ transporting 1)
- ATP5F1D (ATP synthase F1 subunit delta)
- BIN1 (bridging integrator 1)
- CA3 (carbonic anhydrase 3)
- CKM (creatine kinase, M-type)
- CMYA5 (cardiomyopathy associated 5)
- COX6A2 (cytochrome c oxidase subunit 6A2)
- COX7A1 (cytochrome c oxidase subunit 7A1)
- COX7C (cytochrome c oxidase subunit 7C)
- COXFA4 (cytochrome c oxidase associated subunit FA4)
- CRYAB (crystallin alpha B)
- DES (desmin)
- EEF1A2 (eukaryotic translation elongation factor 1 alpha 2)
- EIF1 (eukaryotic translation initiation factor 1)
- ENO3 (enolase 3)
- FTH1 (ferritin heavy chain 1)
- G0S2 (G0/G1 switch 2)
- GAMT (guanidinoacetate N-methyltransferase)
- GAPDH (glyceraldehyde-3-phosphate dehydrogenase)
- GNAS (GNAS complex locus)
- HSPB1 (heat shock protein family B (small) member 1)
- KLHL41 (kelch like family member 41)
- LDHA (lactate dehydrogenase A)
- MB (myoglobin)
- MT-ATP6 (mitochondrially encoded ATP synthase 6)
- MT-CO1 (mitochondrially encoded cytochrome c oxidase I)
- MT-CO2 (mitochondrially encoded cytochrome c oxidase II)
- MT-CO3 (mitochondrially encoded cytochrome c oxidase III)
- MT-ND3 (mitochondrially encoded NADH dehydrogenase 3)
- MT1X (metallothionein 1X)
- MT2A (metallothionein 2A)
- MYBPC1 (myosin binding protein C1)
- MYH2 (myosin heavy chain 2)
- MYL1 (myosin light chain 1)
- MYL11 (myosin light chain 11)
- MYL2 (myosin light chain 2)
- MYOZ1 (myozenin 1)
- NEB (nebulin)
- PDLIM3 (PDZ and LIM domain 3)
- PDLIM5 (PDZ and LIM domain 5)
- PGAM2 (phosphoglycerate mutase 2)
- PKM (pyruvate kinase M1/2)
- PPDPFL (pancreatic progenitor cell differentiation and proliferation factor like)
- PYGM (glycogen phosphorylase, muscle associated)
- RAD23A (RAD23 nucleotide excision repair protein A)
- RPL12 (ribosomal protein L12)
- RPL13A (ribosomal protein L13a)
- RPL14 (ribosomal protein L14)
- RPL18A (ribosomal protein L18a)
- RPL19 (ribosomal protein L19)
- RPL21 (ribosomal protein L21)
- RPL23A (ribosomal protein L23a)
- RPL26 (ribosomal protein L26)
- RPL27 (ribosomal protein L27)
- RPL29 (ribosomal protein L29)
- RPL30 (ribosomal protein L30)
- RPL32 (ribosomal protein L32)
- RPL35 (ribosomal protein L35)
- RPL37 (ribosomal protein L37)
- RPL37A (ribosomal protein L37a)
- RPL38 (ribosomal protein L38)
- RPL39 (ribosomal protein L39)
- RPL41 (ribosomal protein L41)
- RPL7A (ribosomal protein L7a)
- RPL8 (ribosomal protein L8)
- RPL9 (ribosomal protein L9)
- RPLP1 (ribosomal protein lateral stalk subunit P1)
- RPS11 (ribosomal protein S11)
- RPS13 (ribosomal protein S13)
- RPS14 (ribosomal protein S14)
- RPS15 (ribosomal protein S15)
- RPS15A (ribosomal protein S15a)
- RPS16 (ribosomal protein S16)
- RPS18 (ribosomal protein S18)
- RPS2 (ribosomal protein S2)
- RPS23 (ribosomal protein S23)
- RPS24 (ribosomal protein S24)
- RPS25 (ribosomal protein S25)
- RPS27 (ribosomal protein S27)
- RPS28 (ribosomal protein S28)
- RPS29 (ribosomal protein S29)
- RPS3A (ribosomal protein S3A)
- SELENOW (selenoprotein W)
- SLC25A4 (solute carrier family 25 member 4)
- SLN (sarcolipin)
- TCAP (titin-cap)
- TNNC2 (troponin C2, fast skeletal type)
- TNNI2 (troponin I2, fast skeletal type)
- TNNT3 (troponin T3, fast skeletal type)
- TOMM7 (translocase of outer mitochondrial membrane 7)
- TPM1 (tropomyosin 1)
- TPM2 (tropomyosin 2)
- TPT1 (tumor protein, translationally-controlled 1)
- TXNIP (thioredoxin interacting protein)
- UQCRB (ubiquinol-cytochrome c reductase binding protein)
- YBX1 (Y-box binding protein 1)
- YBX3 (Y-box binding protein 3)

Set: Muscle-fast Muscle Cell
